Organism: Caenorhabditis elegans
Source: WormEnrichr library GO Biological Process 2018
Set type: genes annotated to a Gene Ontology biological process

Genes (31):
atx-2, spe-6, spe-15, cbp-1, eri-3, rsp-1, tra-1, tut-1, ego-1, fog-2, fog-1, alg-3, elpc-1, cpb-1, abl-1, elt-1, unc-13, fog-3, puf-8, phb-1, gld-3, rsp-2, elpc-3, rnp-1, alg-4,
fer-1, rpn-10, prg-1, asfl-1, phb-2, uba-1

Gene set: male gamete generation (GO:0048232)
